# phosphatidic acid transfer activity

Organism: Xenopus tropicalis
Source: Gene Ontology annotations
Aspect: molecular function
Evidence codes: IBA biological aspect of ancestor; ISS sequence or structural similarity

Removes a phosphatidic acid from a membrane or a monolayer lipid particle, transports it through the aqueous phase while protected in a hydrophobic pocket, and brings it to an acceptor membrane or lipid particle. Phosphatidic acid refers to a glycophospholipids with, in general, a saturated fatty acid bonded to carbon-1, an unsaturated fatty acid bonded to carbon-2, and a phosphate group bonded to carbon-3.

Genes annotated directly (1):
- pitpnc1 (phosphatidylinositol transfer protein, cytoplasmic 1): enables, ISS

Genes annotated directly: enables, IBA (5):
pltp prelid1 prelid2 prelid3a prelid3b

Identifier: GO:1990050
Synonyms: intermembrane PA transfer activity; phosphatidic acid carrier activity
Parent terms: is a phospholipid transfer activity
